# MYOD1 (myogenic differentiation 1)

Organism: Homo sapiens
Source: ChEA3 tissue library, lung
Content: genes co-expressed with the factor in samples of this tissue

Co-expressed genes (300):
CRABP1, SOD1P3, SNTB1, PPP1R17, KNOP1P5, LACTBL1, JPH4, RIMS4, NCAN, DBH, LHX3, CACNA1F, NEUROD6, ATP1A3, TLCD3B, PHF21B, ZDHHC22, DLK1, SYP, INHBE, BTBD17, CAMKV, SLC38A5, CCDC177, EYA2,
CHRND, RHBDL3, ATP2B3, ASPDH, PPM1E, SULT4A1, SLC7A3, EPHA6, INSM1, XKR7, OTX2, LMO1, CARMIL3, UNC13A, CACNA1B, NKX2-4, RXFP3, NTN3, THSD7B, INHBC, GDAP1L1, ELAVL4, ANK1, RAPSN, RP11-810K23.9,
BEX1, DLL3, SCRT1, KCNK9, FBLL1, NHLH1, EPHA8, NHLH2, PCBP4, SPTBN4, MYC, MYADML2, SYT3, KIF19, LHFPL4, RP11-702C7.1, SNX18P27, SH3GL2, NUDT10, TRIM9, IRX1, GNAO1, SRL, NEFM, OTP,
ASIC1, RBP1, SATL1, NEUROD4, PCDH8, TMEM63C, TCEAL5, SLIT1, MMD2, OLIG2, SLC6A5, SCAMP5, SIX6, MTCL3, CDHR1, ESPNL, SSTR3, STMN2, SSBP3, GNB3, BEND4, KCNC1, PLPPR5, HES6, PRPH2,
KIF5A, BSN, IGSF11, OLFM1, SARDH, CERKL, SCG3, PRDM13, SLC1A7, CRMP1, LHX2, CTD-2555K7.3, NEUROD1, CLCN5, DOCK3, ANKRD13B, DCAF12L2, VWA5B2, RGS8, SEPTIN3, DCX, MPPED1, STXBP5L, GRM4, FLG,
TCEAL2, RNF157, RCOR2, SLC8A2, PEX5L, SELENOV, NPW, SORCS2, EML5, CBS, RPSAP53, CHST8, HOXD3, TP53INP2, ADGRL1, AC009336.19, ZIC1, RPL36A, HEY2, UNC79, PODXL2, CCDC188, MAPK8IP2, TMEFF1, TMEM97,
HTR6, KCNQ2, RP11-169K16.8, BLMH, NEFL, ABCC8, TATDN2P3, MAPT, HOXD13, UBE2SP1, FAM163B, SEZ6, SLC22A17, L1CAM, BCOR, DACH1, TTC9B, ATF5, VAT1L, DUSP26, SLC7A1, TCEAL7, ATP2B2, RPL4, CITED1,
E2F1, RUNDC3A, LRFN1, FSD1, DDN, DISP3, NUDT11, SYN1, KCND2, UNC5A, ACTL6B, SNAP91, GAL3ST3, NAP1L3, GSE1, NRXN2, ESX1, MEGF11, ADAM22, REC8, MTA1, RIOX2, TMEM179, EEF2, MCM2,
KIRREL2, HOXD9, CERS1, PRRT4, MAP1B, MAST1, SSC4D, DUSP9, PPP1R3E, TNIK, OLIG1, KIAA1755, AC073869.2, ZNF711, FAM222A, CCDC92B, BRSK2, GRIK3, ZNF663P, SCML2, GPRIN1, TUB, PLEKHG4, CHD5, TCF15,
IGLVIVOR22-1, WASF3, TP53I11, TCF12, ADAM11, ZKSCAN2, IGFBPL1, PDZD4, RIMS3, CPLX1, CHRNA1, CBX2, CDK5R1, POU3F2, CLSTN2, MPP2, NALF2, ASS1, UBE2O, FBXL16, RP11-810K23.10, FBL, BRSK1, FITM1, HIRIP3,
MTNAP1, RTN1, RPRML, ISL2, WNK2, FOXN1, DSCAM, KCNH3, HPCA, NKAIN1, RIPPLY2, TTYH2, SEMA5B, SARM1, SRRM3, TCF3, ZNF334, RBFOX3, TXLNG, MYEF2, NEXMIF, WSCD1, ADD2, KCNJ4, KIF1A,
CDK5R2, KCNH4, SNCB, PLCH2, CAMK2B, ILF3, CDH22, GDF1, POU3F3, RPL7A, GPHN, TMEM198, NONO, RPS6KL1, KCND1, CCNB1IP1, GDAP1, RPAP1, ASNS, SLC6A15, EIF3C, SMC1A, GRIN1, UPF3B, GPR27
